# Tomography Scanners, X-Ray Computed

Organism: Homo sapiens
Source: Enrichr library PhenGenI Association 2021
Set type: genes mapped to variants associated with a trait
Resource: https://www.ncbi.nlm.nih.gov/gap/phegeni

Genes (20):
- ABCA12 (ATP binding cassette subfamily A member 12)
- AHCYP4 (adenosylhomocysteinase pseudogene 4)
- ATG10 (autophagy related 10)
- ATIC (5-aminoimidazole-4-carboxamide ribonucleotide formyltransferase/IMP cyclohydrolase)
- AZIN1 (antizyme inhibitor 1)
- CCDC87 (coiled-coil domain containing 87)
- CTSF (cathepsin F)
- ELAPOR1 (endosome-lysosome associated apoptosis and autophagy regulator 1)
- GRM7-AS3 (GRM7 antisense RNA 3)
- HIVEP3 (HIVEP zinc finger 3)
- KLF10 (KLF transcription factor 10)
- LOC102723321 (uncharacterized LOC102723321)
- MRPS18BP2 (mitochondrial ribosomal protein S18B pseudogene 2)
- RBM48P1 (RNA binding motif protein 48 pseudogene 1)
- RPA1 (replication protein A1)
- RPL18P7 (ribosomal protein L18 pseudogene 7)
- RPS2P34 (ribosomal protein S2 pseudogene 34)
- RPS6P12 (ribosomal protein S6 pseudogene 12)
- TMEM248P1 (transmembrane protein 248 pseudogene 1)
- TRPS1 (transcriptional repressor GATA binding 1)
